HSC2
Homo sapiens, Harmonizome dataset DepMap CRISPR Gene Dependency

Link: https://depmap.org/portal/cell_line/ACH-000472
Set type: cell line
Association: gene-cell line associations by sensitivity of cell line to gene knockdown
Measurement: relative cell proliferation

Genes (209):
ZNF713, SUMF2, PSPH, RNASET2, FKBP9, CCNJ, FBXL12, PHKG1, METRN, PRCP, GCHFR, NUPR2, LANCL2, ITGA3, OCEL1, GLUL, KIF15, NCOA3, SNX29, KCTD5, TP63, TCTA, RC3H2, NNMT, XKRX,
SLC25A52, DHX29, ABRACL, CD84, CAPRIN1, OSBPL9, EIF2AK4, BBS1, PPP2R5E, SNAI2, PRAMEF2, TRAF3, PLAAT5, TMPRSS12, CALM1, C2orf80, XKR4, GPR83, SHLD1, PIK3R2, PRDM2, SEPTIN4, IFIT2, DNAJC22, OR4D1,
HIP1, SEPTIN14, IRX1, XYLT1, ZSCAN23, ZFYVE19, CCS, COL1A1, MTMR4, AIMP1, ITGAM, ITGB1, KRT18, TRAM1, FAN1, HSD11B1, ACKR5, SPINK13, EPN3, PMEPA1, FGF21, NGF, CDK17, CLPTM1, SLC35B3,
PPIG, CHRNB1, SLC8A1, GSG1L, EGLN2, USP15, DUSP7, AMOTL1, PIH1D1, SLC2A4, PAXIP1, TSR3, SMURF2, TDP2, IER2, C15orf61, FAHD2B, TNRC6B, CEP112, LUC7L2, MCEMP1, TRIM55, PICK1, EGFR, NOMO2,
RPRM, KNSTRN, TMC8, RNF182, TNNI1, SLC44A2, ZNF263, WWOX, GPR32, CLEC18B, TECPR1, ZNF394, USP31, C15orf62, POR, LIPC, PLXNA2, ASNS, ZNF799, H4C6, ASIC1, JHY, PSKH2, CHST9, ABCA8,
DRAXIN, ST8SIA2, NOVA1, SLC25A48, CEACAM4, SCP2, TMEM91, METTL15, DCC, AP3S1, SLC2A11, DOCK3, ESR2, NKAPL, C22orf15, IFIT1B, IAPP, ITIH1, TMEM150C, IRF2BP2, WFIKKN2, SSTR1, DNAJB2, ARFGEF1, GPBP1L1,
AMBRA1, CCDC126, AQP2, CACNA1S, TRPM4, SYTL4, OR4D5, MPHOSPH8, JAG1, DOP1B, BHLHE22, RBFOX2, CMBL, KRABD5, LIN37, USP24, RAB18, MARK2, DERL2, LIN54, ALDH1L1, NXPH3, ADAMTS10, CDH13, PTGER2,
OBSCN, TBX10, TMEM38B, ARL11, FOXM1, PRAMEF4, PTCHD4, RAB3GAP2, N4BP1, OR51T1, TSPYL5, RMDN3, ZNF236, IVD, L3MBTL2, DNHD1, SLC16A6, HOXA2, UBA7, RGL3, NYAP1, ITGAX, TBC1D8, HLF, MGAT5,
ZNF566, CA5A, BCL11B, GOLT1A, TMEM134, ATP1A3, YOD1, SWI5, CHST3
